Gene set: regulation of cellular localization (GO:0060341)
Species: Caenorhabditis elegans
Database: WormEnrichr library GO Biological Process AutoRIF
Set type: genes linked to the term through PubMed papers that mention both

Genes (181):
eff-1, lin-35, air-2, lin-10, wdr-46, farl-11, lgg-1, F46C5.9, klp-7, mafr-1, hif-1, clec-160, ctl-1, pbo-1, zyg-12, mml-1, kin-19, par-4, dsb-1, unc-40, mdt-15, ced-3, hsp-16.2, mys-2, gpr-1,
lin-17, sun-1, mxl-2, goa-1, cct-7, C30H6.8, nud-2, cav-1, cyb-1, rpm-1, unc-23, aex-3, agef-1, rei-1, bkip-1, unc-101, cil-7, erm-1, htz-1, sup-37, leo-1, apr-1, dlk-1, unc-9, wsp-1,
smc-4, aff-1, ard-1, nhx-2, mdt-28, cct-5, pal-1, daf-7, lmp-1, xpf-1, C56E6.2, unc-6, mig-2, inx-10, utx-1, hlh-30, unc-2, let-23, dsh-2, inx-19, Y82E9BR.3, tcc-1, brc-1, cacn-1, unc-43,
lars-1, lin-18, glr-1, puf-8, lrk-1, cnb-1, ikke-1, nhr-66, spo-11, cam-1, eat-4, tax-6, daf-31, dpy-27, tub-1, mys-1, daf-2, ifb-2, F15E6.3, lin-7, catp-6, msp-152, unc-34, glo-3, mex-3,
egl-5, lig-4, crh-1, ins-1, gck-1, pat-3, nhr-49, inx-1, hal-3, arf-1, sup-36, tra-3, cmk-1, mig-5, dsb-2, rab-3, ftt-2, sod-3, cwn-1, him-6, lin-5, trx-3, cav-2, inx-11, hsp-90,
lin-2, fbf-2, gld-1, dyf-19, ctr-9, ced-10, lin-3, ptrn-1, rtfo-1, cdc-73, let-653, cfz-2, mpk-1, mig-10, skn-1, daf-28, unc-115, spn-4, ubc-18, slo-2, smo-1, mdl-1, chdp-1, ari-1.1, ify-1,
unc-116, dyf-11, cdk-1, sup-35, par-5, fbf-1, npp-14, inx-18, ckk-1, mex-5, skp-1, egl-19, inx-16, lit-1, tpxl-1, pha-1, wrm-1, ina-1, rsa-2, ceh-22, cgh-1, sys-1, pbo-4, rme-2, vab-3,
ztf-8, ced-4, daf-16, catp-5, pafo-1, catp-7
